resistance to chemicals: decreased (citric acid)
Candida albicans SC5314, Candida Genome Database phenotype annotations

Parent terms: is a resistance to chemicals: decreased

Genes whose perturbation gives this phenotype (1):
- HOG1 (mitogen-activated protein kinase): null, homozygous diploid, classical genetics, increased sensitivity to citric acid stress; also displays decreased glycerol and increased D-arabit PMID:16151209
